# abolished NETO

Organism: Schizosaccharomyces pombe
Source: PomBase single-locus phenotype annotations

A cellular process phenotype observed in the vegetative growth phase of the life cycle in which the switch from the monopolar to bipolar mode of cell growth (new end take-off; NETO) does not occur.

Genes whose perturbation gives this phenotype (30):
- syt22 (guanyl-nucleotide exchange factor): syt22delta (deletion, microscopy) PMID:19431238
- ssp1 (calcium/calmodulin-dependent (CaMKK) protein kinase Ssp1): ssp1-11 (unknown, Not assayed or wild type, microscopy) PMID:7628434; ssp1delta (deletion, microscopy) PMID:7628434
- mid2 (septin ring organizing protein): mid2delta (deletion, microscopy) PMID:23093943
- yaf9 (NuA4 and Swr1 complex YEATS family subunit Yaf9): yaf9delta (deletion, microscopy) PMID:23697806
- cyk3 (cytokinesis protein Cyk3): cyk3delta (deletion, microscopy) PMID:23093943
- tip1 (CLIP170 family protein Tip1): tip1+ (wild_type, Overexpression, microscopy) PMID:11007487
- tbf1 (DNA-binding factor Trf1): tbf1delta (deletion, microscopy) PMID:19074598
- tea3 (cell end marker Tea3): tea3delta (deletion, microscopy) PMID:12007420
- kin1 (MARK/PAR-1 kinase Kin1): kin1delta (deletion, microscopy) PMID:14596912
- eng1 (cell septum surface endo-1,3-beta-glucanase Eng1): eng1delta (deletion, microscopy) PMID:23093943
- mob2 (protein kinase activator Mob2): mob2+ (wild_type, Knockdown, microscopy) PMID:12456722
- agn1 (cell wall glucan endo-1,3-alpha-glucosidase Agn1): agn1delta (deletion, microscopy) PMID:23093943
- sst2 (AMSH-like ubiquitin-specific protease): sst2delta (deletion, microscopy) PMID:23093943
- cdc10 (DNA-binding transcription factor, MBF transcription factor complex subunit Cdc10): cdc10-129 (amino_acid_mutation, Not assayed or wild type, microscopy) PMID:31719163
- spn1 (septin Spn1): spn1delta (deletion, microscopy) PMID:23093943
- tea4 (tip elongation aberrant protein Tea4): tea4delta (deletion, cell growth assay) PMID:15936270; tea4delta (deletion, microscopy) PMID:27852900
- rgf1 (RhoGEF family guanine nucleotide exchange factor Rgf1): rgf1delta (deletion, microscopy) PMID:24478458; rgf1-deltaPH (partial_amino_acid_deletion, Knockdown, microscopy) PMID:24478458; rgf1-deltaCNH (partial_amino_acid_deletion, Not assayed or wild type, microscopy) PMID:24478458
- fic1 (contractile ring-membrane anchor Fic1): fic1delta (deletion, microscopy) PMID:23093943; fic1-P257A (amino_acid_mutation, Not assayed or wild type, microscopy) PMID:23093943
- cdc15 (F-BAR domain protein Cdc15): cdc15deltaSH3 (partial_amino_acid_deletion, Not assayed or wild type, microscopy) PMID:23093943
- vps24 (ESCRT-III subunit protein VPS24): vps24delta (deletion, microscopy) PMID:23093943
- shk1 (PAK-like kinase Shk1): orb2-34 (unknown, Not assayed or wild type, microscopy) PMID:8522609; orb2-34 (unknown, Not assayed or wild type, microscopy) PMID:12764130; shk1-M460G (amino_acid_mutation, Not assayed or wild type, microscopy) PMID:19029336
- spn4 (septin Spn4): spn4delta (deletion, microscopy) PMID:23093943
- kap111 (karyopherin Kap111): kap111delta (deletion, microscopy) PMID:23697806
- imp2 (F-BAR domain protein Imp2): imp2delta (deletion, microscopy) PMID:23093943
- nop52 (Nop52 family nucleolar protein): nop52delta (deletion, microscopy) PMID:23697806
- rpl3001 (60S ribosomal protein eL30): rpl3001delta (deletion, microscopy) PMID:23697806
- tea1 (cell end marker Tea1): tea1delta (deletion, microscopy) PMID:21652630; tea1delta (deletion, microscopy) PMID:26525038; tea1delta (deletion, microscopy) PMID:17085965
- ash2 (Set1C complex and Lid2 complex subunit Ash2-trithorax family): ash2delta (deletion, microscopy) PMID:23697806
- pom1 (DYRK family cell polarity protein kinase Pom1): pom1-as1 (amino_acid_mutation, Null, microscopy) PMID:24316795; pom1-1 (unknown, Not assayed or wild type, microscopy) PMID:9573052; pom1delta (deletion, microscopy) PMID:9573052
- arf6 (ADP-ribosylation factor-like protein Arf6): arf6delta (deletion, microscopy) PMID:18060866

Identifier: FYPO:0001018
Synonyms: abolished cell growth mode switching, monopolar to bipolar; abolished NETO during vegetative growth; abolished new end take-off; abolished switch from monopolar to bipolar cell growth; absence of NETO; NETO abolished
Parent terms: is a abnormal NETO
